Organism: Homo sapiens
Source: Probes & Drugs

Targets (4):
- ADORA1 (adenosine A1 receptor): biochemical pActivity 6.22; cellular pActivity 5.31
- ADORA2A (adenosine A2a receptor): cellular pActivity 5.82
- ADORA2B (adenosine A2b receptor): cellular pActivity 6.7
- ADORA3 (adenosine A3 receptor): cellular pActivity 6.04

Compound: PD162989
